Set: PMC10338679-41419 2023 5908 MOESM11 ESM.xlsx-DEGs HR Vs HER2 HR-Unnamed 1 ERBB2
Species: Homo sapiens
Database: Enrichr library Rummagene kinases
Study: PMC10338679
Set type: gene sets mined from supplementary tables of open-access papers
Resource: https://rummagene.com/

Genes (46):
ABHD12B, ATP8A2, BRINP3, CCDC74A, CCDC74B, CCND1, CDK12, CLRN1, CPB1, CXCL1, CXCL2, CXCL3, ELOVL2, ERBB2, FBXL20, GRB7, LTO1, MAB21L4, MALRD1, MED1, MGAM, MRPL45, MUC2, NPY1R, NRIP3,
NRXN1, ORMDL3, PGAP3, PKIA, RBM24, RPL19, RPL23, SCUBE2, STARD3, STC2, TCAP, TESMIN, TUBA3C, TUBA3D, UGT2B10, UGT2B11, UGT2B15, UGT2B17, UGT2B28, UGT2B4, UGT2B7
